Organism: Danio rerio
Source: Gene Ontology annotations
Aspect: cellular component
Evidence codes: IBA biological aspect of ancestor; IEA electronic annotation; ISS sequence or structural similarity

Genes annotated directly (2):
- apoeb (apolipoprotein Eb): part of, ISS; IBA
- apoc2 (apolipoprotein C2): part of, IBA; IEA

Genes annotated directly: part of, IBA (6):
apoa1a, apoa1b, apoba, apobb.1, apobb.2, zgc:162608

GO term: low-density lipoprotein particle
A lipoprotein particle, rich in cholesterol esters and low in triglycerides that is typically composed of APOB100 and APOE and has a density of 1.02-1.06 g/ml and a diameter of between 20-25 nm. LDL particles are formed from VLDL particles (via IDL) by the loss of triglyceride and gain of cholesterol ester. They transport endogenous cholesterol (and to some extent triglycerides) from peripheral tissues back to the liver.
Identifier: GO:0034362
Synonyms: LDL complex; LDL particle; low-density lipoprotein complex
Parent terms: is a plasma lipoprotein particle
